Organism: Rattus norvegicus
Source: miEAA, miRWalk Organs mature

microRNAs (3):
- rno-miR-34a-5p
- rno-miR-134-5p
- rno-miR-140-3p

microRNA set: Nervous System
